Relations of Homo sapiens NTHL1 in MSigDB transcription factor motif sets, through Pathway Commons

NTHL1 has its expression controlled by EGR1; EGR2; EGR3; ELK1; MYC.